# somatic stem cell population maintenance

Organism: Mus musculus
Source: Gene Ontology annotations
Aspect: biological process
Evidence codes: IDA direct assay; IEA electronic annotation; IGI genetic interaction; IMP mutant phenotype; ISO sequence orthology

Any process by which an organism retains a population of somatic stem cells, undifferentiated cells in the embryo or adult which can undergo unlimited division and give rise to cell types of the body other than those of the germ-line.

Genes annotated directly (46):
- Sox4 (SRY (sex determining region Y)-box 4): acts upstream of or within, IDA PMID:19379700
- Sfrp1 (secreted frizzled-related protein 1): acts upstream of or within, IMP PMID:19664990
- Spi1 (Spi-1 proto-oncogene): acts upstream of or within, IDA PMID:19379700
- Nog (noggin): involved in, IEA; ISO
- Wnt7a (WNT family member 7A): acts upstream of or within, IMP PMID:19497282
- Nr5a2 (nuclear receptor subfamily 5, group A, member 2): involved in, IMP PMID:34397088
- Esrrb (estrogen related receptor, beta): involved in, IMP PMID:34397088
- Bcl9l (B cell CLL/lymphoma 9-like): acts upstream of or within, IGI with Bcl9 (occurs in intestine epithelium) PMID:20682801
- Cdkn2a (cyclin dependent kinase inhibitor 2A): acts upstream of or within, IGI with Hmga2 (occurs in telencephalon) PMID:18957199
- Tcf7l1 (transcription factor 7 like 1 (T cell specific, HMG box)): acts upstream of or within, IGI with Tcf7l2 (occurs in skin) PMID:19718027 | involved in, IEA
- Apc (APC, WNT signaling pathway regulator): acts upstream of or within, IGI with Pla2g2a (occurs in intestine) PMID:1541640; IMP (occurs in intestine) PMID:1541640
- Cul4a (cullin 4A): acts upstream of or within, IMP PMID:17616641
- Ski (ski proto-oncogene): acts upstream of or within, IDA PMID:19379700
- Yap1 (yes-associated protein 1): acts upstream of or within, IDA (occurs in intestine epithelium) PMID:17980593
- Tcf7l2 (transcription factor 7 like 2, T cell specific, HMG box): acts upstream of or within, IMP (occurs in crypt of lieberkuhn) PMID:10027409; IMP (occurs in small intestine crypt of lieberkuhn) PMID:19251639; IGI with Tcf7l1 (occurs in skin) PMID:19718027; IMP (occurs in small intestine crypt of lieberkuhn) PMID:9697701 | involved in, IEA
- Nr2e1 (nuclear receptor subfamily 2, group E, member 1): acts upstream of or within, IMP (occurs in prosencephalon) PMID:12527005; IMP (occurs in cerebral cortex) PMID:12527005; IMP (occurs in brain) PMID:14702088; IMP (occurs in brain subventricular zone) PMID:18794344
- Gata2 (GATA binding protein 2): acts upstream of or within, IMP PMID:16082385
- Vangl2 (VANGL planar cell polarity 2): acts upstream of or within, IMP PMID:19497282
- Sox9 (SRY (sex determining region Y)-box 9): acts upstream of or within, IMP (occurs in central nervous system) PMID:20871603
- Rbpj (recombination signal binding protein for immunoglobulin kappa J region): acts upstream of or within, IMP (occurs in stomach) PMID:21402740
- Rest (RE1-silencing transcription factor): involved in, IMP PMID:27819263
- Gsdma3 (gasdermin A3): acts upstream of or within, IMP (occurs in hair follicle) PMID:22155111
- Kit (Kit proto-oncogene receptor tyrosine kinase): involved in, ISO; IEA
- Klf10 (Kruppel-like transcription factor 10): acts upstream of or within, IDA PMID:19379700
- Zhx2 (zinc fingers and homeoboxes 2): acts upstream of or within, IDA (occurs in cerebral cortex) PMID:19515908
- Elf5 (E74-like factor 5): acts upstream of or within, IMP (occurs in trophectoderm) PMID:24859262
- Ldb1 (LIM domain binding 1): acts upstream of or within, IGI with Lmo4 (occurs in coat hair follicle) PMID:17991461 | involved in, IEA
- Prdm16 (PR domain containing 16): acts upstream of or within, IDA PMID:19379700
- Lig4 (ligase IV, DNA, ATP-dependent): acts upstream of or within, IMP PMID:17554302
- Fgf10 (fibroblast growth factor 10): acts upstream of or within, IMP (occurs in lower jaw incisor enamel organ) PMID:11880361
- Tfap2c (transcription factor AP-2, gamma): acts upstream of or within, IMP (occurs in trophectoderm) PMID:20404091
- Cdx2 (caudal type homeobox 2): acts upstream of or within, IMP PMID:16325584; IMP (occurs in trophectoderm) PMID:20404091
- Kat6a (K(lysine) acetyltransferase 6A): acts upstream of or within, IMP PMID:16651658; IMP (occurs in liver) PMID:16702405
- Tbx1 (T-box 1): involved in, IMP PMID:22495305
- Bcl9 (B cell CLL/lymphoma 9): acts upstream of or within, IGI with Bcl9l (occurs in intestine epithelium) PMID:20682801
- Lrp5 (low density lipoprotein receptor-related protein 5): acts upstream of or within, IMP (occurs in mammary gland epithelium) PMID:19672307
- Ascl2 (achaete-scute family bHLH transcription factor 2): acts upstream of or within, IMP (occurs in small intestine crypt of lieberkuhn) PMID:19269367
- Braf (B-Raf proto-oncogene, serine/threonine kinase): acts upstream of or within, IGI with Raf1 PMID:23022482
- Vps72 (vacuolar protein sorting 72): acts upstream of or within, IDA PMID:19379700
- Zfp36l2 (zinc finger protein 36, C3H type-like 2): involved in, IMP PMID:23748442
- Sox2 (SRY (sex determining region Y)-box 2): involved in, ISO; IEA
- Ldb2 (LIM domain binding 2): acts upstream of or within, IGI with Ldb1 (occurs in coat hair follicle) PMID:17991461 | involved in, IEA
- Hes1 (hes family bHLH transcription factor 1): acts upstream of or within, IMP (occurs in pancreas primordium dorsal bud) PMID:10615124
- Hmga2 (high mobility group AT-hook 2): acts upstream of or within, IGI with Cdkn2a (occurs in telencephalon) PMID:18957199; IMP (occurs in gut) PMID:18957199; IMP (occurs in telencephalon) PMID:18957199
- Fgfr3 (fibroblast growth factor receptor 3): acts upstream of or within, IMP (occurs in small intestine crypt of lieberkuhn) PMID:19407216
- Raf1 (Raf1 proto-oncogene, serine/threonine kinase): acts upstream of or within, IGI with Braf PMID:23022482

Further genes annotated to more specific terms (3):
- Sall1 (spalt like transcription factor 1)
- Six2 (sine oculis-related homeobox 2)
- Wnt9b (WNT family member 9B)

Identifier: GO:0035019
Parent terms: is a stem cell population maintenance
Child terms with annotated genes: mesenchymal stem cell maintenance involved in nephron morphogenesis (3)
